GO term: regulation of ossification
Species: Mus musculus
Database: Gene Ontology annotations
Description: Any process that modulates the frequency, rate or extent of ossification, the formation of bone or of a bony substance or the conversion of fibrous tissue or of cartilage into bone or a bony substance.
Identifier: GO:0030278
Synonyms: regulation of bone biosynthesis; regulation of bone formation
Parent terms: is a regulation of multicellular organismal process
Regulates: regulates ossification
Child terms with annotated genes: negative regulation of ossification (54); regulation of bone mineralization (90); positive regulation of ossification (68)
Aspect: biological process
Evidence codes: IDA direct assay; IEA electronic annotation; IGI genetic interaction; IMP mutant phenotype; ISO sequence orthology

Genes annotated directly (18):
- Intu (inturned planar cell polarity protein): acts upstream of or within, IMP (occurs in embryo) PMID:25774014
- Fgfr3 (fibroblast growth factor receptor 3): acts upstream of or within, IMP PMID:20053668
- Mapk1 (mitogen-activated protein kinase 1): acts upstream of or within, IGI with Mapk3 PMID:20053668 | involved in, IEA
- Creb3l1 (cAMP responsive element binding protein 3-like 1): acts upstream of or within, IMP PMID:19767743
- Tent5a (terminal nucleotidyltransferase 5A): involved in, IMP PMID:26803617
- Acvr1 (activin A receptor, type 1): involved in, IEA; ISO
- Runx2 (runt related transcription factor 2): acts upstream of or within, IMP (regulates ossification) PMID:10213384
- Mapk3 (mitogen-activated protein kinase 3): acts upstream of or within, IGI with Mapk1 PMID:20053668 | involved in, IEA
- Ptger4 (prostaglandin E receptor 4 (subtype EP4)): acts upstream of or within, IMP PMID:10749873 | involved in, IEA
- Gdf10 (growth differentiation factor 10): involved in, IEA
- P3h1 (prolyl 3-hydroxylase 1): acts upstream of or within, IMP (regulates ossification) PMID:20363744
- Mapk14 (mitogen-activated protein kinase 14): acts upstream of or within, IDA PMID:20053668
- Ccdc134 (coiled-coil domain containing 134): involved in, IEA; ISO
- Dhrs3 (dehydrogenase/reductase 3): acts upstream of or within, IMP (regulates ossification) PMID:24005908
- Egr2 (early growth response 2): acts upstream of or within, IMP PMID:8565822
- Six2 (sine oculis-related homeobox 2): involved in, IMP PMID:20515681
- Pbx1 (pre B cell leukemia homeobox 1): acts upstream of or within, IMP (regulates ossification) PMID:11566859
- Csf1 (colony stimulating factor 1 (macrophage)): acts upstream of or within, IMP PMID:12865350

Genes annotated directly: involved in, ISO (4):
- Prl (prolactin)
- Sfrp1 (secreted frizzled-related protein 1)
- Esrra (estrogen related receptor, alpha)
- Rsad2 (radical S-adenosyl methionine domain containing 2)

Further genes annotated to more specific terms (127):
- Actn3 (actinin alpha 3)
- Acvr1b (activin A receptor, type 1B)
- Acvr2a (activin receptor IIA)
- Acvr2b (activin receptor IIB)
- Adcy10 (adenylate cyclase 10)
- Adgrg6 (adhesion G protein-coupled receptor G6)
- Adgrv1 (adhesion G protein-coupled receptor V1)
- Adrb2 (adrenergic receptor, beta 2)
- Ahsg (alpha-2-HS-glycoprotein)
- Alox5 (arachidonate 5-lipoxygenase)
- Ank (progressive ankylosis)
- Ano6 (anoctamin 6)
- Asxl2 (ASXL transcriptional regulator 2)
- Atp2b1 (ATPase, Ca++ transporting, plasma membrane 1)
- Atraid (all-trans retinoic acid induced differentiation factor)
- Bcl2 (B cell leukemia/lymphoma 2)
- Bcor (BCL6 interacting corepressor)
- Bglap (bone gamma carboxyglutamate protein)
- Bglap2 (bone gamma-carboxyglutamate protein 2)
- Bglap3 (bone gamma-carboxyglutamate protein 3)
- Bmp2 (bone morphogenetic protein 2)
- Bmp2k (BMP2 inducible kinase)
- Bmp3 (bone morphogenetic protein 3)
- Bmp4 (bone morphogenetic protein 4)
- Bmp6 (bone morphogenetic protein 6)
- Bmp7 (bone morphogenetic protein 7)
- Bmpr1a (bone morphogenetic protein receptor, type 1A)
- Bmpr1b (bone morphogenetic protein receptor, type 1B)
- Bmpr2 (bone morphogenetic protein receptor type 2)
- Calca (calcitonin/calcitonin-related polypeptide, alpha)
- Calcr (calcitonin receptor)
- Ccn1 (cellular communication network factor 1)
- Ccn3 (cellular communication network factor 3)
- Ccr1 (C-C motif chemokine receptor 1)
- Ccr1l1 (C-C motif chemokine receptor 1 like 1)
- Cd276 (CD276 antigen)
- Chsy1 (chondroitin sulfate synthase 1)
- Comp (cartilage oligomeric matrix protein)
- Csf1r (colony stimulating factor 1 receptor)
- Cyp27b1 (cytochrome P450, family 27, subfamily b, polypeptide 1)
- Ddr2 (discoidin domain receptor family, member 2)
- Dkk1 (dickkopf WNT signaling pathway inhibitor 1)
- Dlk1 (delta like non-canonical Notch ligand 1)
- Ecm1 (extracellular matrix protein 1)
- Enpp1 (ectonucleotide pyrophosphatase/phosphodiesterase 1)
- Fam20c (FAM20C, golgi associated secretory pathway kinase)
- Fbn2 (fibrillin 2)
- Fgf23 (fibroblast growth factor 23)
- Fzd9 (frizzled class receptor 9)
- Gata1 (GATA binding protein 1)
- Gfra4 (glial cell line derived neurotrophic factor family receptor alpha 4)
- Gja1 (gap junction protein, alpha 1)
- Gpm6b (glycoprotein m6b)
- Grem1 (gremlin 1, DAN family BMP antagonist)
- Hif1a (hypoxia inducible factor 1, alpha subunit)
- Isg15 (ISG15 ubiquitin-like modifier)
- Kl (klotho)
- Kremen1 (kringle containing transmembrane protein 1)
- Kremen2 (kringle containing transmembrane protein 2)
- Lrp4 (low density lipoprotein receptor-related protein 4)
- Lrp6 (low density lipoprotein receptor-related protein 6)
- Ltbp3 (latent transforming growth factor beta binding protein 3)
- Ltf (lactotransferrin)
- Matn1 (matrilin 1, cartilage matrix protein)
- Mdk (midkine)
- Mef2c (myocyte enhancer factor 2C)
- Mepe (matrix extracellular phosphoglycoprotein with ASARM motif (bone))
- Mgp (matrix Gla protein)
- Mia3 (MIA SH3 domain ER export factor 3)
- Mkx (mohawk homeobox)
- Nbr1 (NBR1, autophagy cargo receptor)
- Nell1 (NEL-like 1)
- Nfe2 (nuclear factor, erythroid derived 2)
- Nipbl (NIPBL cohesin loading factor)
- Notch1 (notch 1)
- Notum (notum palmitoleoyl-protein carboxylesterase)
- Osr1 (odd-skipped related transcription factor 1)
- Osr2 (odd-skipped related 2)
- Ostn (osteocrin)
- Oxt (oxytocin)
- P2rx7 (purinergic receptor P2X, ligand-gated ion channel, 7)
- P2ry2 (purinergic receptor P2Y, G-protein coupled 2)
- Pkdcc (protein kinase domain containing, cytoplasmic)
- Ptger2 (prostaglandin E receptor 2 (subtype EP2))
- Pth (parathyroid hormone)
- Ptk2b (PTK2 protein tyrosine kinase 2 beta)
- Ptn (pleiotrophin)
- Ptpn11 (protein tyrosine phosphatase, non-receptor type 11)
- Rbpj (recombination signal binding protein for immunoglobulin kappa J region)
- Rflna (refilin A)
- Rflnb (refilin B)
- Rxra (retinoid X receptor alpha)
- Rxrb (retinoid X receptor beta)
- S1pr1 (sphingosine-1-phosphate receptor 1)
- Scube2 (signal peptide, CUB domain, EGF-like 2)
- Setd2 (SET domain containing 2)
- Sgms2 (sphingomyelin synthase 2)
- Slc20a2 (solute carrier family 20, member 2)
- Slc8a1 (solute carrier family 8 (sodium/calcium exchanger), member 1)
- Smad2 (SMAD family member 2)
- Smad3 (SMAD family member 3)
- Smad6 (SMAD family member 6)
- Smad7 (SMAD family member 7)
- Smurf1 (SMAD specific E3 ubiquitin protein ligase 1)
- Sost (sclerostin)
- Sox11 (SRY (sex determining region Y)-box 11)
- Sox9 (SRY (sex determining region Y)-box 9)
- Srgn (serglycin)
- Suv39h1 (suppressor of variegation 3-9 1)
- Tac1 (tachykinin 1)
- Tacr1 (tachykinin receptor 1)
- Tfap2a (transcription factor AP-2, alpha)
- Tgfb1 (transforming growth factor, beta 1)
- Thrb (thyroid hormone receptor beta)
- Tmem119 (transmembrane protein 119)
- Tmem53 (transmembrane protein 53)
- Tob2 (transducer of ERBB2, 2)
- Tph1 (tryptophan hydroxylase 1)
- Trpm4 (transient receptor potential cation channel, subfamily M, member 4)
- Twist1 (twist basic helix-loop-helix transcription factor 1)
- Txlng (taxilin gamma)
- Vdr (vitamin D (1,25-dihydroxyvitamin D3) receptor)
- Wnt10b (WNT family member 10B)
- Wnt4 (WNT family member 4)
- Wnt5a (WNT family member 5A)
- Zbtb16 (zinc finger and BTB domain containing 16)
- Zmpste24 (zinc metallopeptidase, STE24)
